Phenylalanine and tyrosine catabolism
Homo sapiens, Harmonizome dataset Reactome Pathways

Link: http://www.reactome.org/PathwayBrowser/#/R-HSA-71182
Set type: pathway
Association: protein-pathway associations from curated pathways
Measurement: association by literature curation

Genes (9):
FAH, GSTZ1, HGD, HPD, KYAT1, PAH, PCBD1, QDPR, TAT
